PD217963
Homo sapiens, Probes & Drugs

Targets (4):
- PI4K2A (phosphatidylinositol 4-kinase type 2 alpha): biochemical pActivity 5.0
- PI4KA (phosphatidylinositol 4-kinase alpha): biochemical pActivity 5.0
- PI4KB (phosphatidylinositol 4-kinase beta): biochemical pActivity 5.0
- PI4K2B (phosphatidylinositol 4-kinase type 2 beta): biochemical pActivity 5.0
